ILsoDR
Caenorhabditis elegans, WormBase anatomy annotations

Inner labial socket

Identifier: WBbt:0004519
Parent terms: is a IL socket cell; part of IL sensillum dorsal right; part of anterior ganglion (ant)

Genes expressed here (13):
- npr-10 (G-protein coupled receptors family 1 profile domain-containing protein): WBPaper00061871
- ets-4 (Transcription factor ets-4): WBPaper00004512 | enriched, WBPaper00061340
- inx-8 (Innexin-8): WBPaper00034741
- inx-12 (Innexin-12): WBPaper00034741 | enriched, WBPaper00061340
- grl-18 (Ground-like domain-containing protein): enriched, WBPaper00061340 | uncertain, WBPaper00028754
- dpy-31 (Zinc metalloproteinase dpy-31): WBPaper00035910 | enriched, WBPaper00061340
- itx-1 (InTestinal NeureXin-like): WBPaper00037763
- nas-3 (Zinc metalloproteinase nas-3): uncertain, WBPaper00035910
- lev-8 (AcetylCholine Receptor): WBPaper00025035
- wrt-6 (Warthog protein 6 N-product): WBPaper00003717 | enriched, WBPaper00061340
- inx-13 (Innexin): WBPaper00034741
- pnc-1 (nicotinamidase): WBPaper00045161
- ptr-10 (SSD domain-containing protein): WBPaper00031917 | enriched, WBPaper00061340

Genes expressed here: enriched, WBPaper00061340 (293):
blmp-1 T24B8.4 nlp-58 T23B3.2 ZK909.3 T01B10.5 pqn-83 elt-6 lin-48 Y47D9A.1 col-154 tyra-3 W09D10.5 F56A8.8 coel-1 che-14 col-155 ceh-30 cuti-1 ptc-3 lpr-4 tpst-1 col-68 Y45F10D.14 Y38H6A.5
dmsr-1 C54D10.9 ZC449.5 cutl-10 msp-78 cutl-6 pdi-2 fbxb-101 tsp-4 gly-8 R07B1.5 C09F5.1 srbc-57 ptl-1 fkh-9 F36A2.10 Y18H1A.15 atf-8 col-53 ZK688.1 C01A2.2 Y39B6A.9 nhr-91 gtnt-38 cutl-21
ptr-11 B0432.1 clc-6 gly-6 srt-19 igcm-1 T01C8.2 Y57E12AR.1 C01C10.2 gpx-5 ced-1 mlt-8 col-111 C01B10.11 fbxb-56 nssp-51 cutl-29 dbd-14 C13G3.1 nhr-49 F37D6.4 hgap-2 F20G2.3 lin-26 glr-4
lpr-6 F56B3.2 lips-3 skpo-1 hot-4 egl-18 atf-2 hil-7 F13H10.6 B0416.7 C52G5.2 F41C3.11 W09G12.10 fkb-7 F57G12.2 C38C3.6 F33A8.7 R05D3.9 F54D12.2 pqn-74 kcc-2 F48C5.2 mam-5 F56H9.6 F13D11.4
ctg-1 F59E11.7 M03F4.6 fem-3 osta-2 ZC449.4 atat-2 C09F12.2 twk-16 R08C7.1 ptr-15 pugs-7 gtnt-51 col-33 fbxo-11.2 W03G11.4 F34D10.4 F16B12.5 R07B1.6 lpr-3 nhr-55 C45E5.1 nhr-59 F55D12.1 Y52B11A.12
dkf-1 C26B9.6 F52C9.5 ugt-58 col-177 clc-8 npr-36 ugt-59 mua-3 lntl-1 his-41 lfi-1 W02F12.8 bus-24 gid-2 exc-7 F59B10.5 K02E10.6 F01D5.6 W06A11.1 daf-5 ZK402.3 gst-5 pugs-4 F57F5.3
cutl-9 ceh-27 C26B9.3 col-14 fbxb-82 mab-7 abch-1 B0198.3 srx-59 C54D10.10 Y43F4A.1 dbd-15 T14B4.5 cpg-23 clp-10 B0302.5 T10B5.10 cutl-8 tth-1 F26F12.3 lips-10 wrk-1 ttc-39B K01A2.5 cutl-24
oac-55 ugt-66 nhr-201 glb-1 mex-3 cutl-16 nas-4 B0393.5 F49E10.4 C56E6.7 dre-1 C34C12.6 flp-15 cutl-26 Y24D9B.1 paqr-3 hhat-2 srlf-1 C06E4.2 F26A1.3 ZK896.5 gei-13 Y22D7AL.6 F59F5.7 ZC443.1
nhr-181 glam-5 bus-18 aqp-2 Y71G12B.25 hhat-1 abcx-1 K02G10.5 nhr-21 CD4.11 grl-21 hsp-43 clec-266 C37E2.2 col-186 oac-46 magu-4 nex-3 acs-3 cutl-25 C30G12.4 F26A1.8 gna-2 mboa-1 wac-1.1
gly-5 ajm-1 cepr-104.2 C09G1.4 Y105E8A.13 F47D12.6 F16F9.4 obr-2 K12G11.6 T19A5.3 F26A1.9 C16B8.2 col-69 spsb-1 zmp-5 C14A4.13 Y52B11A.20 col-34 strm-1 col-89 T23F6.5 R04B3.1 sox-3 clc-5 dhs-16
C34B2.11 ltd-1 unc-23 ceh-43 cutl-28 rhgf-2 ZK546.2 col-174 F39D8.3 C11H1.9 F32B4.8 K09H11.4 cutl-17 srlf-31 jun-1 ptr-22 ceh-31 F55F8.7 bli-3 C49C3.15 phlp-2 cutl-4 nhr-46 B0395.3 ztf-30
hrg-1 lpr-5 F34H10.3 F32A5.4 nhr-23 Y38H8A.1 F09C6.11 spp-13 fmo-4 H10E21.5 Y38H6C.16 srx-7 Y38A10A.11 abu-12 C29E4.15 oac-56 vab-10 ptr-9

Genes expressed here: uncertain, WBPaper00028754 (9):
- grd-16 (Ground-like domain-containing protein)
- grd-8 (Ground-like domain-containing protein)
- grl-1 (Ground-like domain-containing protein)
- grl-13 (Ground-like domain-containing protein)
- grl-17 (Ground-like domain-containing protein)
- grl-2 (Ground-like domain-containing protein)
- grl-29 (Ground-like domain-containing protein)
- grl-6 (Ground-like domain-containing protein)
- grl-8 (Ground-like domain-containing protein)
